Organism: Rattus norvegicus
Source: DrugCentral

Targets (8):
- Grin2b (glutamate ionotropic receptor NMDA type subunit 2B): pKi 7.42; ion channel
- Grin2a (glutamate ionotropic receptor NMDA type subunit 2A): pKi 7.42; ion channel
- Grin2c (glutamate ionotropic receptor NMDA type subunit 2C): pKi 7.22; ion channel
- Grin3b (glutamate ionotropic receptor NMDA type subunit 3B): pKi 7.42; ion channel
- Sigmar1 (sigma non-opioid intracellular receptor 1): pIC50 6.28; membrane receptor
- Grin2d (glutamate ionotropic receptor NMDA type subunit 2D): pKi 7.42; ion channel
- Grin1 (glutamate ionotropic receptor NMDA type subunit 1): pKi 7.28; ion channel
- Grin3a (glutamate ionotropic receptor NMDA type subunit 3A): pKi 7.42; ion channel

Compound: phencyclidine
